Set: extracellular vesicle
Species: Homo sapiens
Database: Harmonizome dataset COMPARTMENTS Curated Protein Localization Evidence Scores
Description: Any vesicle that is part of the extracellular region. (Gene Ontology, GO_1903561)
Set type: cellular component
Association: protein-cellular component associations by integrating evidence from manual literature curation
Measurement: association by literature curation

Genes (2712):
PROM2, ITGA4, ITGAV, ITGAM, IGF2R, ART3, UPK2, CFH, CFI, CFD, CFB, PRKAR2A, PRKAR2B, ITGA2B, CHMP5, ALPL, VMO1, NPC2, DAG1, PSMB2, MB, ITCH, CHMP4B, SYT7, IGKV1-17,
SMPD1, ENO1, ENO3, LRRN4, DNPH1, PPT1, ADAM15, FAM151A, PGLS, VPS28, TMC5, LAMB1, LAMB2, ADSS2, CPN2, KRT31, KRT32, KRT35, KRT37, KRT36, TIMP1, C4B, AHRR, MACROH2A2, BHMT,
FTL, PLA2G2A, CYFIP1, CYFIP2, REG1A, REG1B, IGKV2-30, SERPINB9, SERPINB8, SERPINB1, SERPINB6, GLIPR2, ACTN2, ACTN1, ACTN4, EZR, GDI2, QPCT, LGMN, ACTR3B, KRT33B, APEH, STOM, PBLD, ORM1,
ORM2, RAB27A, RAB27B, DCXR, PAM, FLRT2, AKR7A2, AKR7A3, CAB39, DEFA1B, YBX1, UBA52, NID2, NID1, IGLL5, HSPD1, WWP2, WWP1, TPI1, PRTN3, CTSH, CTSL, CTSA, CTSB, CTSC,
CTSD, CTSG, CTSZ, UBA1, GNS, LYZ, LYN, USP14, RETN, SI, DEFA3, DEFA1, GSTA5, GSTA1, GSTA2, GSTA3, PROS1, GDPD3, BASP1, YWHAQ, YWHAH, YWHAB, YWHAG, YWHAE, PLD3,
PPIC, PPIB, PPIA, PIP, TF, IGKV3-11, BROX, MXRA8, ITGB1, ITGB5, FGG, FGA, FGB, CEL, ABCB1, ABCB4, LRP2, C8A, C8B, C8G, SERPINI1, SERPINI2, TOM1L2, LRRC15, PEF1,
PRPH, MUC4, CRISPLD2, CRISPLD1, KLK2, KLK3, FAM168B, UGDH, GALNS, ENO2, GLO1, COL1A2, COL6A1, KLK11, EMILIN1, P2RX4, CAPZA2, CAPZA1, CPVL, PCDH12, CHI3L1, SEC14L3, SEC14L2, KRT6C, KRT6A,
COMP, COMT, LTA4H, AKR1B1, DSC2, DSC1, SOD2, SOD3, SOD1, VWA1, ISLR, SERPINA3, SERPINA4, SERPINA5, SERPINA6, PPIAL4A, RAB5C, RAB5B, OSCAR, TMBIM1, GLG1, ENTPD2, PROCR, STAMBP, SMR3B,
RNASET2, PEBP1, PEBP4, CD248, APOC3, PGK2, PGK1, CDH11, CDH13, CDH15, CREG1, CDH16, PCMT1, NPHS2, BAIAP2L1, HNRNPK, FASN, HNRNPM, CD55, CD59, H4C3, H4C2, H4C1, H4C6, H4C5,
H4C4, H4C12, H4C11, H4C9, H4C8, H4C13, OTUB1, HSPG2, HPX, HPN, FBP1, EEF1G, ADAM9, IGFALS, SEBOX, TBC1D10A, IGHG4, IGHG1, IGHG2, IGHG3, BPIFB2, ACO1, WFDC2, ITM2B, VPS25,
PHGDH, F12, LCN2, CDHR2, CDHR5, GLOD4, QDPR, HSPA1B, HSPA1A, CLTCL1, CRTAC1, PRSS8, MAT2B, AQP2, ACTC1, FTH1, S100A11, CACNA2D1, TNXB, GSTT2B, KRT38, FLNA, PLBD2, TUBB, CST6,
GP5, GP6, GP2, MAN1A1, ATIC, MAN2A1, SLURP1, COL18A1, PTTG1IP, PLAU, PLAA, B2M, PSAP, RBMXL1, PNP, IGFBP2, IGFBP7, CLIC1, PPIAL4C, IGLV1-51, PLSCR1, PRKACA, PRKACB, GNA14, GNA13,
GNA11, MFGE8, SEMG1, SEMG2, TMEM132A, ATP6V0A1, ATP5F1A, NANS, BDH2, KRT3, KRT2, KRT1, KRT7, KRT9, KRT8, SPTBN4, CHMP2B, CHMP2A, H2AZ2, H2AX, MACROH2A1, H2AZ1, PEDS1-UBE2V1, H2AJ, BAIAP2,
GP1BA, GLB1, EDIL3, UBE2D2, UBE2D3, APOD, APOE, APOB, APOH, LGALS3BP, HP, AXL, PMP2, TTYH3, DES, ACE, ATP5F1B, NHERF2, NHERF1, CPM, CPE, CPQ, KRT13, KRT10, ALDH1L2,
ALDH1L1, GNG7, GNG4, SERPIND1, OMD, B4GALT1, SULT2B1, PPP2R1B, HSPB1, CSPG4, PEDS1, SCGB1A1, ALAD, ELANE, PDCD10, IGKC, ACLY, ARL15, ACTR1B, ACTR1A, CD177, QSOX1, AGRN, CANX, PTPA,
PTGDS, C1RL, MME, ALOX15B, ENDOD1, ADIRF, AHCY, EPX, SCPEP1, NME2P1, CMPK1, ACTR3C, POTEJ, POTEI, POTEF, SFN, ACTB, MGAT1, MGAT5, MMP9, MMP7, SHMT1, WARS1, MAN2B2, MAN2B1,
FSTL1, UBB, UBC, AKR1A1, H2AC25, HSP90AB2P, VCAM1, APRT, AQP1, LCP1, PKM, NAPRT, LAMP2, LAMP1, ASAH1, CETP, BCAS1, PABPC1L, CD81, CD86, RTN4RL1, RTN4RL2, SYTL1, TKT, CIB1,
ATP6V0D1, PSMA2, PSMA1, PSMA7, PSMA8, MEGF8, GSTP1, CAPZB, GSTO1, TTC38, TGM2, TGM4, RALB, RALA, SGSH, VPS37D, VPS37C, VPS37B, GUCA2B, COL12A1, CBR1, ANXA1, ANXA3, ANXA2, ANXA5,
ANXA4, ANXA7, ANXA6, PYGB, PYGL, PYGM, PGM1, PGM2, SHBG, VPS36, NEDD4L, THY1, ANGPTL6, ANGPTL2, GPRC5A, GPRC5C, AHSG, PFN1, AZU1, GATM, GNB4, GNB1, GNB3, GNB2, IGKV2-28,
IL18BP, RPE, RP2, SERPINC1, CLN5, FLNB, SIAE, PXDN, NPEPPS, RAB7A, EFEMP1, EFEMP2, TXN, ANPEP, GGH, PGAP6, PRCP, DDAH1, DDAH2, GALNT7, KIF12, NAGLU, SELENBP1, SNX18, ICAM1,
CTDSP1, SPINT1, APOA1, DBI, PRG2, PRDX6, PRDX5, PRDX2, PRDX1, MMRN2, CSTB, CD38, UEVLD, SORD, FCGR3A, FCGR3B, ALDH1A1, ALDH1A3, RBP4, CHTF8, GPRC5B, FAT4, RHOJ, RHOG, ESD,
NPR3, HRG, IGHA2, IGHA1, TLN1, RNASE1, RNASE2, TXNDC17, CNDP2, FLOT1, FLOT2, PLA2G15, FOLH1, COTL1, EPHB4, LYPLA1, STEAP4, SPON2, IGLC1, IGLC3, ITIH1, ITIH3, ITIH2, ITIH4, GMPPA,
TPP1, MYL6, PALS1, GSTT2, LDHC, CAND1, ASS1, SPR, SPPL2A, GRN, TMC4, UBE2NL, RAC2, RAC3, RAC1, VCP, MYO1D, MYO1C, LGALS3, LGALS1, JCHAIN, CAP1, CAPG, MPO, MPI,
ADH5, IL6ST, PPP1R7, ACAT1, ACAT2, BHMT2, B3GNT1, B3GNT8, FN1, KRT75, KRT74, KRT77, KRT76, KRT71, KRT73, KRT72, KRT79, NT5C, NT5E, GNAQ, GNAS, GNAL, SLC44A2, SLC44A4, C1R,
HBB, HBZ, ACTR3, ACTR2, IDUA, NAPB, NAPA, COL15A1, S100A9, S100A8, GNG12, LUM, SMS, SMO, RTN4R, F2, MON2, F9, CHL1, ACT, A1BG, IGHM, KLKB1, CPB2, CR1,
GPD1L, CD63, PSCA, DNASE1, G6PD, PPIAL4D, SERPINF1, SERPINF2, CUBN, MINPP1, GANAB, SPP1, MYL6B, RAB2A, RAB2B, RAB21, NQO2, ARRDC1, CCT6A, CANT1, GBA1, GAPDH, SLC3A2, H4C16, ABHD14A,
PLPP1, GPI, PPT2, SARS1, EPS8, CA4, UBE2N, HDHD2, EIF6, SUSD2, PATJ, C16orf89, SLC5A10, SDCBP, DNASE2, MITD1, GPLD1, CAT, ARSA, ARSB, HEXA, CA1, HEXB, RBMX, OGN,
FBLN1, FBLN5, SEMA5A, TGFBI, CRYL1, CORO1B, CORO1A, WASF2, WASF3, YWHAZ, PAPPA2, NAGA, FOLH1B, CCT2, CCT3, CCT4, UBE2V2, LBP, ATP1B1, FABP4, FABP5, FABP3, PGAM1, AKR1C1, IGLV3-19,
NEU1, TUBB6, TUBB1, SH3BGRL3, OLFM4, LRG1, MSN, LILRB4, CDC42, FETUB, EPHX2, APOA4, APOA2, LYVE1, NME1-NME2, IGKV2-40, HBA1, MUC5B, RAP2B, LRRC57, FAM3C, TUBB4B, IGKV1-5, NME1, NME2,
FREM2, GSTM2, GSTM3, FCGBP, ATP8A1, UMOD, AFM, AZGP1, SCARB2, NIBAN1, NIBAN2, DYNC1H1, PZP, DDT, LAMC1, PCBD1, MDH2, MDH1, KRT28, KRT26, KRT27, KRT24, KRT25, HYAL1, DPEP1,
SERPINE1, C4A, C11orf52, BKGD, KPNB1, HGD, CILP, RAB10, NAXE, GAA, CPNE8, PON1, CPNE3, CPNE2, UGP2, NECTIN2, NECTIN4, EHD4, EHD1, MUC1, CRB2, TSG101, FGL2, PGAM4, PGAM2,
FABP1, AKR1C4, EPS8L1, EPS8L2, BTD, HSP90AA4P, CAMP, TXNDC5, SPINK1, AKR1C3, H2AC17, H2AC16, H2AC13, H2AC12, H2AC15, H2AC14, H2AC8, H2AC7, H2AC11, H2AC1, H2AC6, H2AC4, RHOQ, CD14, ENPEP,
RHOF, H4C15, H4C14, FUCA1, FUCA2, SERPINA10, FIGNL1, CLU, KNG1, LMAN2, ACTG1, ACTG2, SNORA29, IDH2, IDH1, CUTA, BPGM, PI15, ROBO4, RNH1, SLC26A2, SLC26A4, PAICS, VTA1, AKR7L,
CDH1, CILP2, DOP1B, SLC5A8, IGLV3-21, TOM1L1, MPST, ALDH7A1, NAPSA, ATP6V1A, MVP, ALB, CD9, CD274, DNM1, DNM3, DNM2, CRYAB, UPK3A, LDHA, LDHB, CFL2, CFL1, FOLR1, COL4A2,
XPNPEP1, XPNPEP2, QPRT, CFHR3, H2AC18, H2AC19, SRI, PIGR, IGKV1-33, IGKV1-39, TALDO1, CRYZ, CRYM, ATP6V1B1, ATP6V1B2, IGLV2-14, ARHGDIA, HBA2, SMPDL3B, SMPDL3A, VPS4A, VPS4B, GBE1, CLTC, PCOLCE,
CPNE9, CPNE1, CPNE7, CPNE6, CPNE5, CPNE4, EEF2, MTHFD1, RAB4A, ATP6AP2, SECTM1, GGTLC2, NARS1, TOLLIP, NAMPT, GGT2P, GGT1, GGT6, PTPRS, PTPRG, PTPRD, PTPRJ, GGTLC3, APCS, LTBP2,
AMY1C, MLPH, DEFB1, RAB11A, RAB11B, LCAT, RDX, PARK7, GUSB, CLEC3B, AMBP, VIM, AGT, HPR, HMCN1, ARF3, ARF1, ARF6, ARF5, CD44, GAS6, ACTA1, COL6A3, CKB, ICOSLG,
ARHGAP1, ANXA11, LDHAL6A, HSP90AB1, TRHDE, GRB2, ITFG1, CXCL12, PEPD, ACP1, ACP2, GLA, ACP3, NAAA, VAT1, GGACT, STXBP2, ADGRG1, GDF15, MYH10, MYH11, PPP2R1A, PGD, MIF, RNPEP,
PODXL, MC1R, SLC9A3, A2M, FAH, AMY2A, AMY2B, PCBP2, PCBP3, PCBP1, SEMA3C, TOM1, MYOC, MYOF, EGF, SLC12A1, SLC12A3, STK26, STK25, STK24, PSME2, GRHPR, TAGLN2, GSS, GSR,
GSN, PABPC1, PABPC3, PGLYRP2, PGLYRP1, SAA4, SAA2, SAA1, ST3GAL6, C9, C3, C2, C7, C6, C5, CP, PGA3, PGA4, NUCB1, ARPC3, ARPC2, LAP3, HID1, DDTL, PABPC1L2B,
PABPC1L2A, FRK, PACSIN3, H2AC21, H2AC20, FASLG, ACE2, LTF, PROM1, CNTN1, IQGAP1, ZG16B, CST3, GSTT1, MVB12A, KL, ALDH9A1, DYSF, RPS27A, LAMA3, LAMA4, LAMA5, ABHD14B, BST1, SERPING1,
SERPINA1, SERPINA7, TSPAN1, TSPAN6, TSPAN8, THBS4, THBS1, HSP90AA1, RAB3D, RAB3B, PDCD6IP, HSPA6, HSPA4, HSPA8, LIFR, GC, TTR, GCA, PROZ, NUTF2, SDCBP2, VASN, MASP2, VDAC1, NEDD4,
TMPRSS2, ANO6, MELTF, SLC2A5, CEACAM1, CEACAM5, CEACAM8, KRT84, DPP4, DPP7, GOT2, GOT1, AMY1A, AMY1B, CNP, RHCG, ACTA2, HRNR, MGAM, TPT1, MYH9, CC2D1A, CAPN7, CAPN5, CAPN1,
TKFC, MAN1C1, GM2A, GPX3, BGN, MYO5C, MYO5A, PLG, ALDOA, ALDOC, ALDOB, CD2AP, IGKV3-20, ATRN, FBL, ITGA1, ITGA3, UFSP1, INKA1, ITGAL, ABAT, ZNF114, B3GAT3, CALM2, CALM3,
CALM1, UPK1A, UPK1B, PTPN13, MYDGF, CHMP3, ENTPD6, LRRC26, MPDU1, GCNT3, ATP5F1C, NPC1, RAB3GAP1, SLC36A2, BTG2, PSMB9, PSMB8, PSMB7, PSMB6, PSMB5, PSMB4, PSMB3, PSMB1, VPS13D, VPS13C,
BEX5, COL14A1, SELENOF, TP53I3, RAB33B, CHMP4A, CHMP4C, COBLL1, PPP3CC, RPL12, MTCH2, TIAL1, MTARC2, ANKFY1, GHITM, FKBP1A, ANKRD19P, EPB41L2, PCNA, ADAM10, HAGH, RPL13AP3, CDC37, MPHOSPH8, MGP,
ABI1, KRT34, ADCY1, SLC22A2, ACACA, MRGPRF, BPNT1, CLMP, MTM1, SERPINB3, SERPINB5, SERPINB4, ASXL1, HDDC2, HLA-B, HLA-A, EEF1AKMT1, RAB6A, NAPEPLD, NAT8, C19orf18, COX5A, COX5B, TMEM256, TMEM254,
SLC35F6, TRMT112, TSPAN15, PDXK, PDXP, SLK, RAPGEF3, POC1B, SNRPD3, SNRPD2, PLOD3, NKX6-1, KCTD12, TUBA1C, TUBA1B, TUBA1A, CHMP6, GPC1, GPC3, GPC4, ALDH3A2, PSMD14, PSMD11, PSMD13, PSMD12,
MYLK4, EEF1A1, MNDA, CALR, SPRR3, PFN2, PPA2, PPA1, SPAST, PAH, DCD, THRB, RILPL2, LYPD2, CD27, FAT2, FAT1, PSG4, LSM6, GAMT, PLCD1, H1-4, H1-5, CKMT1A, CKMT1B,
BLOC1S1, SLC38A1, AP1S1, FBN1, HNRNPA1, IGLL1, FUT2, SCRIB, CTSE, CTSF, CTSV, GLUL, TMEM33, ACOT11, ACOT13, MYO15A, NACA, PDGFC, VAV3, FERMT3, SYNGR2, CRKL, UBAC1, FXR2, CHCHD3,
RPL7A, HNMT, VWF, SPHKAP, KIFC3, HS6ST2, PLPBP, FCRL4, PDCD1LG2, CHST14, RFNG, SCNN1B, SCNN1A, RUSC2, NAA50, TPPP3, PI3, AMN, ARL1, ARL3, ARL2, ARL6, RRM1, TXNL1, IGKV3-15,
BBOX1, SLC4A4, SLC4A1, DCTN2, MXRA5, IGSF8, MOB1A, MOB1B, ITGB3, ITGB2, ITGB4, ITGB7, ITGB6, ITGB8, RAN, FGR, EXT2, MAOB, MESP2, HNRNPL, ABCB6, CD58, ANTXR1, MAP4, PTPN23,
EPHA10, MSRA, PDHB, TEKTL1, AARS1, FSHB, SIRPA, GLTP, GATD1, MUC7, RELT, COPS8, COPS6, COPS4, IGF2, DYNLL1, CARHSP1, DNASE1L1, SFRP1, EPCAM, COL6A2, KLK12, KLK13, KLK14, PLLP,
LRRK2, PLA1A, SNCG, TWSG1, CALB1, TUT4, PTGR1, PTGR2, DST, DSP, DOCK2, LIN7A, LIN7C, RPL37A, PCDH15, PVR, SH3GLB1, MYADM, TEKT3, SNED1, KRT6B, IL18, EFHD1, AEBP1, MS4A1,
VWA2, NIT2, NIT1, MAPK3, MAPK1, ANP32B, MUC19, MUC16, MUC13, ZNF420, CCDC180, NEDD8, DAB2, RAB5A, RAB29, PNPO, RPS26, RPS25, RPS20, RPS28, RPS29, CHMP1A, MIEN1, ENTPD5, ENTPD1,
KIF3B, KIF3A, SUCNR1, FAM209A, CNTLN, CCDC25, UBE2G1, WDR1, ATP6V1E1, CYS1, ALDH3B1, PARD3, MRAS, RFC1, ACADSB, PFKP, PFKM, PFKL, SSR4, APOC2, APOC1, DOCK10, ARPC5L, NIPBL, CKAP4,
BCL2L2, ITSN2, NEGR1, TREH, NPHS1, ARG1, TMED7, TMED4, TMED9, HNRNPC, HNRNPD, SLC6A13, CD53, CD5L, GART, GARS1, ATAD2, SCN11A, FAM20A, FAM20C, EEA1, CHID1, AHCTF1, SH3BGRL, SERINC5,
SERINC1, SERINC2, ST6GAL1, FBP2, LAIR1, SCRN2, TMEM205, SLC6A14, ELAPOR1, TAC3, HPD, RPL4, RPL5, RPL3, ITM2C, RPL7, APAF1, BPIFB1, VPS29, RARS1, PTGES3, F11, LCN1, BPI, DNAJC14,
DNAJC13, DNAJC11, EDF1, KIAA0319L, DUOX2, ECH1, RAB22A, HOGA1, SMIM24, OR11L1, RHOT2, NOX3, CNKSR2, TBC1D15, CACTIN, HSPA13, NR2C2AP, ICAM3, CXCR4, CLRN3, VNN1, CEP250, PRSS1, PRSS3, KNL1,
AQP7, AQP5, RACK1, DARS1, GLRX3, S100A10, S100A13, S100A14, S100A16, TCTN3, SERPINB13, SERPINB12, UBL3, STK10, STK11, KCNMA1, HEATR5B, SIT1, PLCG2, PSMD8, PSMD7, PSMD6, PSMD1, PSMD3, PSMD2,
NACA3P, SPATA31H1, CST4, CST5, PLA2R1, CSTA, CRNN, TOMM40, TM7SF3, EXTL2, MAN1A2, HDAC11, PIK3IP1, UBE2L3, SLC13A2, SLC13A3, BTN2A2, BTN2A1, PLAT, PMM2, XPC, PHLDA3, MGRN1, DPT, SYPL1,
APP, IGFBP3, CLIC6, CLIC4, CLIC5, CLIC3, VIL1, OCRL, OLR1, ARHGAP23, GALK1, AKR1B10, PKD2, PKD1, CCL28, H3-3B, H3-3A, CUX2, RAP1B, RAP1A, TFG, RND3, ATP6V0A4, GAL3ST4, SPG11,
MARCKS, TMEM109, KRT5, MOGS, INSR, SPTBN5, SPTBN1, CRABP2, RREB1, DUSP23, DUSP26, APOM, MAGEF1, ECE1, PITPNA, PITPNB, JMJD8, APPL1, APPL2, SVIP, ZNHIT6, ESAM, ERMN, ATP5PD, ATP5PO,
CLPS, CPD, CPZ, KRT17, KRT16, KRT15, KRT14, KRT12, KRT19, KRT18, PKLR, TM9SF2, ACAA2, CMTM6, NDUFA13, GNG5, GNG2, FUZ, LY75, CTNS, KPNA4, KPNA3, B4GALT3, B4GALT5, FCN2,
MTCL2, PSMA3, PDCD5, PDCD2, PRNP, TMEM59, MGST3, GMDS, LSR, MCF2, PIP4K2C, CZIB, DMBT1, CALML3, CALML5, PDGFRB, AGRP, ACSM1, TRIM23, KMO, MYL12B, MYL12A, ECM1, ABHD6, TWF2,
MAPK14, FZD4, ASH1L, RPS18P12, PPCS, TBC1D21, SLC27A2, AK2, AK1, TBCA, ITLN1, SKP1, H3C2, H3C3, H3C1, H3C7, H3C8, H3C4, H3C6, H3C12, H3C10, H3C11, SEC11A, ERP29, COCH,
CDH2, UFM1, FBLL1, TIMP3, TIMP2, DDX5, SLC7A8, HLA-C, SLC7A5, HLA-E, RAB8B, RAB8A, FNDC11, PLOD2, PLOD1, ALDH6A1, TYK2, PIK3C2A, TST, MST1, EPDR1, FUT6, FUT3, FUT8, ATP5MF,
PEX11B, PAFAH1B1, PAFAH1B3, PAFAH1B2, BLVRB, BLVRA, GLRX, SHMT2, JUP, CTNND1, SLC5A5, PIN4, ANXA8L1, NBR1, IGSF11, CDC42SE2, FLG2, CLCA4, H3-4, ASL, ATP6V0C, COL5A3, COL5A1, DUT, ALDH2,
UQCR10, PARP4, SULT1C2, EPN3, CD82, CD84, GALNT16, KIRREL1, PPL, PRXL2B, LAT2, PTBP1, MYG1, RBKS, NCAM1, TICAM2, REEP2, REEP5, ARL6IP5, PDGFD, DLG1, FHIT, SZT2, SAR1A, HLA-DMA,
IL10RB, DNAJB4, ATP6V0D2, RRAS2, PTPN6, PSMA4, PSMA5, OSTF1, CCNY, NCKAP1, PM20D1, AP4M1, SDHB, LHB, AHSA1, GSTO2, FRMPD1, GEMIN4, TGM1, TGM3, EIF3H, EIF3I, EIF3K, EIF3B, EIF3E,
SDSL, DNAJB9, DNAJB1, RNF149, SLC22A5, PADI1, PADI2, ATP6V1C2, ATP6V1C1, INPP5A, GUCA2A, ANXA9, MEST, PFAS, RPL35A, VPS35, ANGPTL1, TCN2, SCLT1, BANF1, HYOU1, ERAP1, WNT9A, ADGRV1, UCHL1,
UCHL3, RARRES2, RARRES1, LANCL1, WNT5B, WNT5A, TRMT10A, POLG, CREB5, LPO, LPL, GALNT2, NLRP4, CD101, C5orf46, LOXL4, SLC25A25, SNX12, ICAM2, CTDSPL, GPD1, PSAT1, KHK, PLS1, CLASP1,
SLIT2, PDE8A, TMEM52B, PRDX4, PRDX3, CD33, CD37, ACADM, GALE, GALC, GALM, CSNK2B, CD22, CALHM5, FXYD2, FXYD3, RBP5, RHOC, RHOB, RHOA, OGFOD3, NCS1, GRM5, HSPE1, CTTN,
EIF2S1, EIF2S3, EFR3A, GK, GPT, DHRS4, DHRS2, ECHS1, PVALB, CYSRT1, SCIN, TMED10, PRSS23, LXN, RRM2B, WAS, LCK, RNASE3, RNASE7, RNASE6, FGF9, SDC1, SDC4, XYLB, RPL31,
TXNDC16, TECTA, ALDH8A1, RHEB, CLCF1, ZNF763, ABCC1, BOLA2, NDUFB9, NDUFB4, NDUFB3, NDUFB1, PHB1, FNBP1L, EPHB1, ANG, RYR2, SH3GL3, SH3GL2, KPLCE, UGGT1, GAREM2, GPA33, LYPLA2, CYBRD1,
SPAG9, P4HB, CAB39L, POFUT4, DNHD1, SLC22A6, EVPL, GEN1, PRR27, IGLC2, GMPPB, PALS2, MYLK, VPS50, CRYAA, PLXNA1, MAP2K1, MINK1, ACY3, SNF8, WIZ, CACYBP, PRPS2, LUZP6, C6orf120,
SPN, SDK1, THSD4, ATP1A1, DPYSL2, TMC6, TMC8, ITGB1BP1, VCL, CLEC14A, DNAJA2, DNAJA1, UTRN, MYO1G, MYO1E, MYO1B, BCR, LGALS9, LGALS8, LGALS7, TAX1BP3, BMP3, CHD2, CAPS, CYRIB,
ADH6, PMVK, DBNL, PHPT1, HSP90B1, CYSTM1, SLC37A2, MMP24, GINM1, HLA-DRB1, HLA-DRB5, TBC1D4, KRT78, DDX23, PARD6B, MTNAP1, SPEN, GNAZ, GET3, NCCRP1, H2BC18, H2BC21, SLC44A1, C1S, HBM,
MUC21, XPNPEP3, NAPG, IGFBP6, S100A4, S100A7, S100A6, GNG10, RUVBL1, RUVBL2, DYNC2H1, NUDCD2, NUDT14, STX3, STX2, STX4, STX7, RPS3A, GNPTG, KIF27, SMURF1, TFRC, CCDC30, PDZK1, IVL,
NEB, PFDN2, TAF1B, ERLIN2, PLP2, DAB2IP, CRP, CRK, CR2, AOX1, C1QB, ERP44, VPS26A, MTAP, FTCD, SPP2, RAB23, RAB25, CD74, NQO1, SHISA5, ALCAM, TPM4, TPM3, ETFA,
ETFB, TPMT, YKT6, TOR1A, TOR1B, SLC3A1, FSCN1, ZSCAN23, HPGD, RPL26L1, RPL34, RPL30, PLPP3, SDF4, TNFRSF8, SAMM50, GFPT1, ECHDC1, RPL23A, BSG, PLSCR4, NCKAP1L, CNFN, EEF1E1, CA2,
ROBO2, TRPV6, IARS1, DCTD, SLCO4C1, ALDH16A1, NAA16, UBE2K, UBE2M, COXFA4, CRIM1, SLC26A11, SPRR1B, SLC5A12, H2BC5, H2BC6, H2BC7, H2BC8, H2BC4, H2BC13, H2BC14, H2BC15, H2BC9, H2BC10, TNFAIP3,
CSE1L, MARCKSL1, RFTN1, ARHGEF12, H3C13, H3C14, H3C15, SLC39A4, SLC39A5, TMEM63A, ACTBL2, CAD, ARSD, ARSL, ARSF, CA6, UFC1, FBLN2, FBLN7, ALYREF, LYNX1, VAMP2, VAMP5, VAMP7, VAMP8,
SLC23A1, HSPH1, SEC13, FBXO2, SNTB2, MID2, PLXNB2, SLC20A2, NAGK, MFAP4, HBS1L, GYPA, SNAP23, TNFSF13, TNFSF12, TNFSF10, CCT8, CCT7, CCT5, ASPA, CMBL, C1GALT1C1, CTNNB1, ATP1B3, SNX3,
SNX2, SLC30A7, SCNN1G, EML5, CNN2, IGKV3D-15, EIF5A, SH3BGRL2, EFNA1, ZNF711, STAU1, COL8A1, CBLC, DPYS, CD300A, C6orf58, NUDT9, NUDT1, NUDT3, NUDT5, RPLP2, RPLP1, RPLP0, CFAP20, SLC16A1,
TTN, SLC15A2, SLC22A13, DDR2, DDR1, DSG2, DSG3, ATP5MK, RAP2C, RAP2A, HADHB, AP1M1, PSMC5, PSMC6, RIPOR1, PHB2, NME3, TIAM2, AIF1L, TPST2, SQSTM1, IFT25, CYP4A11, NRAS, DRC9,
SIRPB1, STRIP1, LASP1, CRISP3, SCARB1, RRAS, UPB1, PKD1L3, SRP14, BOLA2B, GLYAT, ACVR1B, PDLIM2, ZDHHC1, CAPNS1, DYNC2I1, GPR155, PPFIA2, SLC25A3, RTN4, HGS, RTN3, HUWE1, PKP1, TMT1A,
EYS, MBLAC2, PLXDC2, RAB19, RAB18, RAB13, RAB14, RAB17, RAB1A, RAB1B, TINAGL1, URM1, PON3, GFRA4, GFRA1, EHD2, SNX9, UGT1A9, UGT1A6, PDIA6, PDIA3, RIDA, ADIPOQ, C1orf116, CRB3,
ENOPH1, FGL1, PRELP, CROCC, SCGB3A1, ERV3-1, TXNDC8, CD209, PCYOX1, SPINK5, HAVCR2, ARPC1A, CCN5, TRIM36, PPIL1, KALRN, MOCS2, CD276, CD19, DDB1, IMPA1, METRNL, SLC46A3, AGMAT, ALOX12,
LMAN1, RPS15A, RAB9A, IFITM3, ADGRE5, HPCAL1, PI16, A4GALT, SLC26A9, CLTRN, COLEC12, IMPDH2, ADAMTS3, RP1L1, CDH6, RACGAP1, NPAP1, TSLIG1, SLC5A1, SLC5A2, SLC5A9, CUL4B, FMNL1, SEPTIN7, SEPTIN2,
YES1, RENBP, KDELR2, ST14, ST13, PLEC, MYO7B, CSRP1, ATP6V1D, ATP6V1F, ATP6V1H, RAP1GDS1, MVK, ALK, SUCLA2, LILRA5, P3H1, IAH1, CYB5R3, CYB5R1, TGFBR3, INHBC, CFAP70, OSBPL1A, CRTC2,
NCALD, MAL2, CD7, PCOLCE2, RYR1, GOLGA7, ENPP6, ENPP4, ENPP3, TRAP1, SLC6A19, UPK3B, H1-8, SERPINH1, RNF11, CAMK4, HIBCH, TMPRSS11B, TMPRSS11D, COX4I1, UQCRC2, GGCT, GJA1, CFHR1, TARS1,
TUFM, PSMA6, CPPED1, NDRG1, NDRG2, NDRG3, SRSF7, SRSF1, SRSF2, CISD1, SRC, PLAUR, NTRK1, PUDP, DNAJC5, DNAJC7, DNAJC3, CDK5RAP2, BAX, SRP9P1, NUCLEOLIN, MEP1A, ATP5MG, NCSTN, ANGPT1,
HAAO, TAOK1, SLC22A12, SLC22A11, ARHGDIB, CES3, MDP1, FAM3B, SSC4D, AHNAK, BLMH, KLK1, CD300E, BPIFA2, SNRPN, SNRPB, SNRPE, ZDHHC15, PRKAG1, PTER, HINT1, HINT3, PCDHGA10, CTBS, LIPA,
CD300LG, COX7A2, ATP6AP1, ACOT7, ACOT2, RBBP9, RAB43, GABRB2, RNASE4, MLLT3, GNAI2, GNAI3, GNAI1, GDA, RPS13, RPS11, RPS10, RPS17, RPS16, RPS14, RPS19, RPS18, PTPRF, PTPRC, PTPRA,
PTPRO, IFT20, EIF4A1, PWWP3B, LTBP4, LTBP3, MBD5, CLDN2, CLDN3, CLDN5, LGALS7B, IRF6, SNX29, DDX19B, NRF1, BID, ACMSD, RAB15, NXPE4, HPRT1, ISOC1, WASL, AP2M1, DSG1, AKR1D1,
BBS1, AGA, CTH, ARF4, PRADC1, CD48, CD47, CD46, CD40, KCNG2, SUB1, NUBP1, SCN10A, FCGR2A, OLA1, CUL3, FCER2, ANXA13, CD79B, SLPI, GFUS, APMAP, PTP4A1, PTP4A2, PA2G4,
FAM234A, TOR3A, UACA, ACP5, NPNT, HLA-DRA, MIR1244-1, TACSTD2, STXBP1, STXBP3, STXBP4, CDK1, PRKCI, PRKCH, PRKCA, PRKCB, PRKCD, PRKCZ, RPL14, RPL15, RPL11, PDZK1IP1, FAM162A, FAM171A1, SAT2,
AKR1E2, NSF, GPR180, GSTCD, NHLRC3, PLEKHA7, UBXN6, PLEKHA1, ECI1, SSBP1, POGLUT1, MYH13, MYH14, PGC, CEMIP2, TSPO, SLAMF6, SLAMF1, IGKV1D-16, SLC9A1, PLCB1, TMEM38A, FAS, OAF, CFTR,
SEMA3B, SEMA3G, ZNF253, DERA, C1QTNF9, C1QTNF3, C1QTNF5, HEBP1, HEBP2, OPCML, BPHL, LSP1, A2ML1, MARS1, SPARCL1, MYO6, GNPDA1, RASAL3, SLC12A2, SLC12A9, TUBB2A, ATP5PB, PSME1, FURIN, NAIP,
CLSTN1, CLSTN3, CDSN, S100P, CASP14, ATP2B1, AASDHPPT, SORL1, DMKN, GSTK1, SERBP1, CYB5A, PCK2, PCK1, ZMPSTE24, ELOB, ST3GAL1, ST3GAL4, PPM1L, KPRP, CS, SEPTIN11, CD320, PPP1CB, PPP1CA,
SRP9, NUCB2, SRPRA, PPP2CA, PPP2CB, ARPC5, IL1RN, PGRMC1, PCDH11X, PTRHD1, TRIP10, NTPCR, PACSIN2, COPA, PM20D2, MFRP, THSD7A, PRKRIP1, DAD1, GDF2, ABCB11, MINDY1, PCSK1N, PCDHGC3, DLK2,
SMC2, ARL8B, ARL8A, GYG1, CSF1, CDC42BPA, CDC42BPB, COASY, IQGAP2, TUBA4A, FIBP, CARMIL1, KIFAP3, ATP6V1G1, LAMTOR1, LAMTOR2, LAMTOR3, MVB12B, DDX3X, GPX1, SLC22A8, PILRA, HSPA12A, SNUPN, GPM6A,
FH, LAMA2, F3, DYNLRB2, TEX264, C1QC, C1QA, PKHD1, VSIG4, CSK, CD70, SH3BP4, UGT2B7, BST2, TNIK, HIKESHI, SCAMP2, SCAMP3, TSPAN3, ZNF445, DSTN, GOLM1, SCP2, RAB35, RAB34,
ARMC9, ARMC3, HSPA2, HSPA5, HSPA9, HNRNPDL, SFT2D2, TMEM192, SHROOM2, MIOX, UXS1, RPS4X, DLST, PAXX, VASP, LYPLAL1, SLC25A1, SLC25A5, TPRG1L, IGKV4-1, RPS7, RPS5, RPS3, RPS2, VDAC3,
VDAC2, RPS9, RPS8, RPSA, RPL28, RPL24, RPL27, RPL26, RPL23, RPL22, ACYP1, ACSL4, NEBL, DECR1, TFF2, TFF3, ABCC11, COMMD1, COMMD7, ANO1, C1QTNF9B, RGMA, F11R, GPRASP3, GRID1,
SLC1A4, SLC1A5, SLC1A1, SLC2A3, SLC2A1, JADE2, KRT86, STX12, DPP6, NDUFB10, MNMIP1, STMN1, BCAM, DUSP3, RBL2, TMEM106B, TMEM106A, SUMO3, HTRA1, MGAT4A, RSU1, ADGRG2, MYH3, CADM4, CADM1,
SCEL, APLP2, GK2, DIP2B, AHCYL1, STUB1, CAPN2, PRRC2A, CLDN11, PHIP, POLG2, FKBP4, FKBP5, FKBP2, NFASC, IGH, GPX2, GPX4, BEND7, NTM, TUBGCP6, SPTAN1, EIF4E, EFNB1, PI4KA,
OXSR1, SND1, RPL10A, MYO5B, GBP6, PTH1R, DDC, SUCLG1, HAO2, GIPC1, GIPC2, SLC2A4
